# MP_ABNORMAL_T_HELPER_2_CELL_MORPHOLOGY

Organism: Mus musculus
Source: MSigDB 2026.2.Mm, Mammalian Phenotype Ontology

any structural anomaly of the type of T-helper cell whose cytokine production promotes defense against extracellular parasites and humoral immune responses typical of allergy

Members (41):
Apoe, Batf, Bhlhe41, C3ar1, Card11, Chi3l1, Cish, Col10a1, Ebi3, Hivep2, Icosl, Il13, Il13ra1, Il17b, Il17ra, Il1rn, Il25, Il4, Il4ra, Irf1, Lat, Ly9, Map4k3, Mbd2, Mgl2,
Mir155, Mmp9, Ndfip1, Nfatc2ip, Pgap3, Plpp6, Polb, Ptpn13, Rsad2, Rxra, Sh2d1a, Slc1a5, Stat6, Tbx21, Tslp, Zfp35

Exact source: MP:0002434
